# Oxazepam acetate

Organism: Homo sapiens
Source: Probes & Drugs

Targets (16):
- GABRA1 (gamma-aminobutyric acid type A receptor subunit alpha1): positive allosteric modulator
- GABRA2 (gamma-aminobutyric acid type A receptor subunit alpha2): positive allosteric modulator
- GABRA3 (gamma-aminobutyric acid type A receptor subunit alpha3): positive allosteric modulator
- GABRA4 (gamma-aminobutyric acid type A receptor subunit alpha4): positive allosteric modulator
- GABRA5 (gamma-aminobutyric acid type A receptor subunit alpha5): positive allosteric modulator
- GABRA6 (gamma-aminobutyric acid type A receptor subunit alpha6): positive allosteric modulator
- GABRB1 (gamma-aminobutyric acid type A receptor subunit beta1): positive allosteric modulator
- GABRB2 (gamma-aminobutyric acid type A receptor subunit beta2): positive allosteric modulator
- GABRB3 (gamma-aminobutyric acid type A receptor subunit beta3): positive allosteric modulator
- GABRD (gamma-aminobutyric acid type A receptor subunit delta): positive allosteric modulator
- GABRE (gamma-aminobutyric acid type A receptor subunit epsilon): positive allosteric modulator
- GABRG1 (gamma-aminobutyric acid type A receptor subunit gamma1): positive allosteric modulator
- GABRG2 (gamma-aminobutyric acid type A receptor subunit gamma2): positive allosteric modulator
- GABRG3 (gamma-aminobutyric acid type A receptor subunit gamma3): positive allosteric modulator
- GABRP (gamma-aminobutyric acid type A receptor subunit pi): positive allosteric modulator
- GABRQ (gamma-aminobutyric acid type A receptor subunit theta): positive allosteric modulator
